Organism: Homo sapiens
Source: Enrichr library GeneSigDB
Set type: gene signatures transcribed from tables of published papers
Resource: https://pubmed.ncbi.nlm.nih.gov/22110038/

Genes (61):
- ABCG2 (ATP binding cassette subfamily G member 2 (JR blood group))
- ABHD3 (abhydrolase domain containing 3, phospholipase)
- ANO1 (anoctamin 1)
- ARHGAP29 (Rho GTPase activating protein 29)
- ARHGEF12 (Rho guanine nucleotide exchange factor 12)
- ARHGEF4 (Rho guanine nucleotide exchange factor 4)
- B4GALT6 (beta-1,4-galactosyltransferase 6)
- BIRC7 (baculoviral IAP repeat containing 7)
- C1QBP (complement C1q binding protein)
- CALN1 (calneuron 1)
- CBFA2T3 (CBFA2/RUNX1 partner transcriptional co-repressor 3)
- CD44 (CD44 molecule (IN blood group))
- CLIC5 (CLIC family member 5)
- CPNE2 (copine 2)
- DRAM1 (DNA damage regulated autophagy modulator 1)
- DSC2 (desmocollin 2)
- DSC3 (desmocollin 3)
- DSG2 (desmoglein 2)
- ENPP4 (ectonucleotide pyrophosphatase/phosphodiesterase 4)
- EPN2 (epsin 2)
- EPOR (erythropoietin receptor)
- FBN2 (fibrillin 2)
- FKBP1C (FKBP prolyl isomerase family member 1C)
- FUCA1 (alpha-L-fucosidase 1)
- FYB1 (FYN binding protein 1)
- GNPDA1 (glucosamine-6-phosphate deaminase 1)
- HAP1 (huntingtin associated protein 1)
- HMG20A (high mobility group 20A)
- IDI1 (isopentenyl-diphosphate delta isomerase 1)
- IQGAP2 (IQ motif containing GTPase activating protein 2)
- KASH5 (KASH domain containing 5)
- KCNN1 (potassium calcium-activated channel subfamily N member 1)
- MAPK13 (mitogen-activated protein kinase 13)
- MDK (midkine)
- MIB1 (MIB E3 ubiquitin protein ligase 1)
- MXD1 (MAX dimerization protein 1)
- MYOCD (myocardin)
- NOVA1 (NOVA alternative splicing regulator 1)
- NRN1 (neuritin 1)
- PCLO (piccolo presynaptic cytomatrix protein)
- PDLIM7 (PDZ and LIM domain 7)
- PIK3C3 (phosphatidylinositol 3-kinase catalytic subunit type 3)
- PIM1 (Pim-1 proto-oncogene, serine/threonine kinase)
- PRKCB (protein kinase C beta)
- PTPRK (protein tyrosine phosphatase receptor type K)
- RAG1 (recombination activating 1)
- SFXN1 (sideroflexin 1)
- SH3GLB2 (SH3 domain containing GRB2 like, endophilin B2)
- SLC12A2 (solute carrier family 12 member 2)
- STMN1 (stathmin 1)
- TCFL5 (transcription factor like 5)
- TERF2 (telomeric repeat binding factor 2)
- TMED6 (transmembrane p24 trafficking protein 6)
- TNS1 (tensin 1)
- TRIM24 (tripartite motif containing 24)
- TUSC3 (tumor suppressor candidate 3)
- TXNRD1 (thioredoxin reductase 1)
- VGLL4 (vestigial like family member 4)
- WBP1L (WW domain binding protein 1 like)
- ZBTB34 (zinc finger and BTB domain containing 34)
- ZNF423 (zinc finger protein 423)

Set: 18410693-TableS8
Study: PMID:18410693
